Organism: Homo sapiens
Source: Gene Ontology annotations
Aspect: molecular function
Evidence codes: IBA biological aspect of ancestor; IDA direct assay; IPI physical interaction

Genes annotated directly (3):
- RXRA (retinoid X receptor alpha): contributes to, IDA (occurs at SO:0002205) PMID:17426122
- TCF3 (transcription factor 3): enables, IDA (occurs at SO:0002205) PMID:17426122
- VDR (vitamin D receptor): contributes to, IDA (occurs at SO:0002205) PMID:17426122; IBA

Complexes and other annotated entities (1):
- RXRalpha-VDR nuclear hormone receptor complex: enables, IPI PMID:15225774

GO term: vitamin D response element binding
Binding to a vitamin D response element (VDRE), a short sequence with dyad symmetry found in the promoters of some of the cellular immediate-early genes, regulated by serum.
Identifier: GO:0070644
Synonyms: VDRE binding
Parent terms: is a RNA polymerase II cis-regulatory region sequence-specific DNA binding
